Organism: Homo sapiens
Source: Gene Ontology annotations
Aspect: biological process
Evidence codes: IBA biological aspect of ancestor; IDA direct assay; IEA electronic annotation; IMP mutant phenotype; ISS sequence or structural similarity

Genes annotated directly (5):
- ATP2C1 (ATPase secretory pathway Ca2+ transporting 1): involved in, IDA PMID:12707275
- SLC11A1 (solute carrier family 11 member 1): involved in, IBA
- SLC11A2 (solute carrier family 11 member 2): involved in, IBA
- SLC30A10 (solute carrier family 30 member 10): involved in, IMP PMID:22341972; IDA PMID:25319704; IMP PMID:27226609; IMP PMID:27307044
- SLC39A8 (solute carrier family 39 member 8): involved in, ISS; IEA

GO term: intracellular manganese ion homeostasis
A homeostatic process involved in the maintenance of a steady state level of manganese ions within a cell.
Identifier: GO:0030026
Synonyms: cellular manganese ion homeostasis
Parent terms: is a intracellular monoatomic cation homeostasis; is a manganese ion homeostasis
